# histamine N-methyltransferase activity

Organism: Danio rerio
Source: Gene Ontology annotations
Aspect: molecular function
Evidence codes: IEA electronic annotation; ISS sequence or structural similarity

Catalysis of the reaction: S-adenosyl-L-methionine(1+) + histamine = N(tau)-methylhistamine + S-adenosyl-L-homocysteine + H+.

Genes annotated directly (1):
- hnmt (histamine N-methyltransferase): enables, IEA; ISS

Identifier: GO:0046539
Parent terms: is a N-methyltransferase activity; is a S-adenosylmethionine-dependent methyltransferase activity
